Gene list: genu varum
Species: Homo sapiens
Database: Harmonizome dataset HPO Gene-Disease Associations
Description: A positional abnormality marked by outward bowing of the legs in which the knees stay wide apart when a person stands with the feet and ankles together. (Human Phenotype Ontology, HP_0002970)
Link: http://compbio.charite.de/hpoweb/showterm?id=HP:0002970
Set type: phenotype
Association: gene-phenotype associations by mapping disease genes to disease phenotypes
Measurement: association by data aggregation

Genes (31):
ACAN, C12orf57, CANT1, CCN6, COL10A1, COL2A1, COL9A1, COL9A2, COL9A3, COMP, DYM, FGFR3, HPGD, IHH, KIF22, MATN3, MMP13, NFIX, NKX3-2, NSD1, ORC1, ORC6, PHEX, RAB23, RBM8A,
RMRP, SHOX, SLCO2A1, TCTN3, TRPV4, VDR
